Organism: Homo sapiens
Source: Enrichr library Reactome 2022
Set type: genes taking part in a curated pathway
Resource: https://reactome.org/download-data

Genes (17):
CD3E CD247 HLA-DQA2 TARP PTPN22 HLA-DRA LCK HLA-DRB1 HLA-DQB2 HLA-DPA1 HLA-DRB5 CD4 ZAP70 HLA-DQA1 HLA-DRB4 CD3D HLA-DRB3

Gene list: Translocation Of ZAP-70 To Immunological Synapse R-HSA-202430
